NCBP1 (Homo sapiens): relations recorded in curated interaction databases

NCBP1 interacts with AATF (BioGRID) [PMID 31363146]; ACIN1 (IntAct) [PMID 32960270]; ACTB (BioGRID) [PMID 35831314]; ACTN4 (BioGRID) [PMID 35831314]; ADAR (IntAct) [PMID 32960270]; ADRM1 (BioGRID) [PMID 35831314]; AGO1 (BioGRID) [PMID 17932509]; AGO2 (IntAct/BioGRID) [PMID 20395958, 35831314]; AGR2 (BioGRID) [PMID 30575818]; AHCY (IntAct) [PMID 28877994]; AHNAK (IntAct) [PMID 32960270]; ALYREF (IntAct/BioGRID/HPRD) [PMID 12093754, 17190602, 18974867, 19262567, 23222130, 32960270]; ANKHD1 (IntAct) [PMID 32960270]; AP1M1 (IntAct/BioGRID) [PMID 26496610]; APOBEC3D (BioGRID) [PMID 33961781]; APOL2 (IntAct/BioGRID) [PMID 26496610]; ARHGAP24 (BioGRID) [PMID 36168627]; ATF1 (BioGRID) [PMID 29884807, 35271311]; ATG16L1 (BioGRID) [PMID 30196744]; ATP5F1A (IntAct) [PMID 32960270]; ATXN2 (BioGRID) [PMID 35831314]; ATXN2L (IntAct) [PMID 32960270]; BARD1 (BioGRID) [PMID 22990118]; BCLAF1 (IntAct) [PMID 32960270]; BIRC3 (BioGRID) [PMID 30948266].
NCBP1 interacts with BMI1 (IntAct/BioGRID) [PMID 24457600, 34316702]; BNIP1 (BioGRID/HPRD) [PMID 7478990]; BNIP2 (BioGRID) [PMID 7478990]; BNIP3 (BioGRID/HPRD) [PMID 7478990]; BOD1L1 (IntAct/BioGRID) [PMID 26496610]; BRAT1 (IntAct/BioGRID) [PMID 26496610]; BRD4 (BioGRID) [PMID 32416067]; BUB3 (IntAct) [PMID 32960270]; CAND1 (IntAct/BioGRID) [PMID 21145461]; CANX (IntAct) [PMID 32960270]; CAPRIN1 (IntAct) [PMID 32960270]; CAPZB (IntAct/BioGRID) [PMID 32960270, 35831314]; CASP14 (IntAct) [PMID 32960270]; CCNB1 (IntAct/BioGRID) [PMID 26496610]; CCNF (BioGRID) [PMID 36114006]; CDC34 (BioGRID) [PMID 29564676]; CDC5L (IntAct) [PMID 32960270]; CEP135 (IntAct) [PMID 35709258]; CEP170 (IntAct) [PMID 35709258]; CEP192 (IntAct) [PMID 35709258]; CEP63 (IntAct) [PMID 35709258]; CERK (IntAct/BioGRID) [PMID 26496610]; CFTR (IntAct/BioGRID) [PMID 26618866]; CHD3 (BioGRID) [PMID 28977666]; CHERP (IntAct) [PMID 32960270].
NCBP1 interacts with CIT (BioGRID) [PMID 31586073]; CLK3 (IntAct/BioGRID) [PMID 32707033]; CLTC (IntAct) [PMID 32960270]; CNBP (IntAct) [PMID 17353931]; COPS5 (IntAct/BioGRID) [PMID 21145461, 31950832]; COX4I1 (IntAct) [PMID 32960270]; CPSF6 (IntAct/BioGRID) [PMID 32960270, 35271311]; CRNKL1 (IntAct) [PMID 32960270]; CSDE1 (BioGRID) [PMID 35831314]; CTIF (BioGRID) [PMID 35831314]; CTTN (IntAct) [PMID 28877994]; CUL1 (IntAct/BioGRID) [PMID 21145461]; CUL3 (IntAct/BioGRID) [PMID 21145461]; CUL4B (BioGRID) [PMID 31448526]; CUL5 (IntAct/BioGRID) [PMID 21145461]; DAZL (BioGRID) [PMID 33961781]; DDRGK1 (BioGRID) [PMID 32807901]; DDX1 (IntAct) [PMID 32960270]; DDX17 (IntAct) [PMID 32960270]; DDX20 (IntAct/BioGRID) [PMID 26496610, 32960270]; DDX21 (IntAct/BioGRID) [PMID 32960270, 35271311]; DDX23 (IntAct) [PMID 32960270]; DDX39B (IntAct/BioGRID) [PMID 17190602, 23222130, 32960270, 32989256, 35271311, 35973989]; DDX3X (IntAct) [PMID 19262567, 32960270]; DDX5 (IntAct) [PMID 32960270].
NCBP1 interacts with DHRS2 (HPRD) [PMID 10973943]; DHX15 (IntAct) [PMID 32960270]; DHX29 (IntAct) [PMID 32960270]; DHX9 (IntAct/BioGRID) [PMID 32960270, 35271311, 35831314]; DOT1L (BioGRID) [PMID 35850772]; DSC1 (IntAct) [PMID 32960270]; DSCR9 (IntAct) [PMID 35914814]; DUSP1 (IntAct/BioGRID) [PMID 31980649]; DYNC1H1 (BioGRID) [PMID 26344197, 35831314]; DYNC1LI1 (BioGRID) [PMID 35831314]; DYNC1LI2 (BioGRID) [PMID 35831314]; DYRK2 (IntAct/BioGRID) [PMID 32707033]; E2F4 (BioGRID) [PMID 35253629]; ECT2 (BioGRID) [PMID 31586073]; EED (BioGRID) [PMID 24457600]; EEF1A1P5 (IntAct) [PMID 32960270]; EFTUD2 (IntAct/BioGRID) [PMID 28515276, 32960270]; EIF3A (IntAct) [PMID 32960270]; EIF3B (IntAct/BioGRID) [PMID 18423201, 35831314]; EIF4A3 (IntAct/BioGRID) [PMID 20395958, 32960270, 35831314]; EIF4E (IntAct/DIP/BioGRID) [PMID 23665581, 35831314]; EIF4E2 (BioGRID) [PMID 35831314]; EIF4G1 (BIND/IntAct/DIP/BioGRID/HPRD) [PMID 11340157, 15361857, 23665581, 25049393]; EIF4G2 (BIND/HPRD) [PMID 15361857]; EIF4G3 (IntAct) [PMID 15361857].
NCBP1 interacts with EIF5B (IntAct) [PMID 32960270]; ELAVL1 (IntAct) [PMID 32960270]; ELAVL2 (BioGRID) [PMID 33961781]; EP300 (BioGRID) [PMID 33742100]; EPRS1 (BioGRID) [PMID 35831314]; ERC1 (BioGRID) [PMID 22939629]; ERH (IntAct) [PMID 32960270]; ESR2 (IntAct/BioGRID) [PMID 21182203, 29509190]; EXOC2 (BioGRID) [PMID 35831314]; FAM120A (IntAct) [PMID 32960270]; FASTK (IntAct/BioGRID) [PMID 32707033]; FBL (IntAct/BioGRID) [PMID 29568061]; FBXO34 (IntAct/BioGRID) [PMID 30021884]; FERMT3 (IntAct/BioGRID) [PMID 26496610]; FIP1L1 (IntAct) [PMID 32960270]; FN1 (IntAct/BioGRID) [PMID 19738201]; FOXA1 (BioGRID) [PMID 30572598]; FUS (BioGRID) [PMID 29884807, 35271311]; FZR1 (BioGRID) [PMID 33306668]; G3BP1 (IntAct) [PMID 32960270]; GABARAPL2 (IntAct) [PMID 20562859]; GAPDH (IntAct/BioGRID) [PMID 32960270, 35831314]; GARS1 (BioGRID) [PMID 22863883]; GART (IntAct/BioGRID) [PMID 26496610]; GCN1 (IntAct/BioGRID) [PMID 26496610].
NCBP1 interacts with GEMIN2 (IntAct/BioGRID) [PMID 26496610]; GEMIN4 (IntAct) [PMID 32960270]; GEMIN5 (IntAct/BioGRID) [PMID 32960270, 35831314]; GFPT1 (BioGRID) [PMID 22863883]; GLDC (BioGRID) [PMID 34244482]; GNS (BioGRID) [PMID 35831314]; GRK5 (BioGRID) [PMID 22952844]; GSPT1 (BioGRID) [PMID 35831314]; GSPT2 (IntAct/BioGRID) [PMID 28514442, 33961781]; GSTK1 (IntAct) [PMID 17353931]; H2BC10 (BioGRID) [PMID 34079125]; H2BC4 (BioGRID) [PMID 34079125]; H2BC6 (BioGRID) [PMID 34079125]; H2BC7 (BioGRID) [PMID 34079125]; H2BC8 (BioGRID) [PMID 34079125]; H2BC9 (BioGRID) [PMID 30021884]; H3-3A (BioGRID) [PMID 36089195]; H3-3B (BioGRID) [PMID 36089195]; H3C1 (BioGRID) [PMID 36089195]; H3C10 (BioGRID) [PMID 36089195]; H3C11 (BioGRID) [PMID 36089195]; H3C12 (BioGRID) [PMID 36089195]; H3C13 (IntAct) [PMID 32960270]; H3C14 (IntAct) [PMID 32960270]; H3C15 (IntAct) [PMID 32960270].
NCBP1 interacts with H3C2 (BioGRID) [PMID 36089195]; H3C3 (BioGRID) [PMID 36089195]; H3C4 (BioGRID) [PMID 36089195]; H3C6 (BioGRID) [PMID 36089195]; H3C7 (BioGRID) [PMID 36089195]; H3C8 (BioGRID) [PMID 36089195]; HEXIM1 (BioGRID) [PMID 29845934]; HMGB1 (IntAct/BioGRID) [PMID 29721183]; HNF4A (BIND) [PMID 14988562]; HNRNPA0 (IntAct) [PMID 32960270]; HNRNPA1 (IntAct/BioGRID) [PMID 19262567, 22446626, 32960270, 35831314]; HNRNPA2B1 (IntAct/BioGRID) [PMID 32960270, 35831314]; HNRNPA3 (IntAct) [PMID 32960270]; HNRNPAB (IntAct/BioGRID) [PMID 32960270, 35831314]; HNRNPC (IntAct/BioGRID) [PMID 19262567, 32960270, 33961781]; HNRNPCL1 (BioGRID) [PMID 33961781]; HNRNPD (IntAct/BioGRID) [PMID 32960270, 35831314]; HNRNPDL (IntAct) [PMID 32960270]; HNRNPF (IntAct/BioGRID/HPRD) [PMID 9111328, 32960270, 35831314]; HNRNPH1 (IntAct/BioGRID/HPRD) [PMID 9111328, 32960270, 35271311]; HNRNPH3 (IntAct) [PMID 32960270]; HNRNPK (IntAct) [PMID 32960270]; HNRNPL (IntAct/BioGRID) [PMID 32960270, 35831314]; HNRNPM (IntAct) [PMID 32960270]; HNRNPR (IntAct/BioGRID) [PMID 32960270, 35831314].
NCBP1 interacts with HNRNPU (IntAct/BioGRID) [PMID 32960270, 35831314]; HNRNPUL1 (IntAct) [PMID 32960270]; HNRNPUL2 (IntAct) [PMID 32960270]; HSD17B10 (IntAct/BioGRID) [PMID 29128334]; HSF1 (BioGRID) [PMID 35831314]; HSF2 (IntAct/BioGRID) [PMID 26496610]; HSP90AB1 (IntAct) [PMID 32960270]; HSPA1A (IntAct/BioGRID) [PMID 32960270, 35831314]; HSPA1B (BioGRID) [PMID 35831314]; HSPA5 (IntAct/BioGRID) [PMID 32960270, 35831314]; HSPA7 (BioGRID) [PMID 35831314]; HSPA8 (BioGRID) [PMID 32687490, 35831314]; HSPA9 (BioGRID) [PMID 35831314]; HSPD1 (IntAct) [PMID 32960270]; HSPH1 (BioGRID) [PMID 35831314]; HTATIP2 (BioGRID) [PMID 35831314]; HUWE1 (BioGRID) [PMID 25147182]; IFI16 (BioGRID) [PMID 25693804]; IGF2BP3 (IntAct) [PMID 32960270]; ILF2 (IntAct/BioGRID) [PMID 32960270, 35831314]; ILF3 (IntAct/BioGRID) [PMID 32960270, 35831314]; IMPDH2 (BioGRID) [PMID 26344197, 35831314]; INTS6 (IntAct) [PMID 17469741]; IPO5 (BioGRID) [PMID 35831314]; IVNS1ABP (BioGRID) [PMID 23825951].
NCBP1 interacts with JUN (IntAct) [PMID 25609649]; KCNK3 (IntAct) [PMID 36012204]; KHSRP (IntAct) [PMID 32960270]; KIF20A (BioGRID) [PMID 31586073]; KIF23 (BioGRID) [PMID 31586073]; KLC1 (BioGRID) [PMID 35831314]; KPNA1 (IntAct/BioGRID) [PMID 32960270, 33961781, 35271311]; KPNA2 (IntAct/DIP/BioGRID) [PMID 19668212, 26496610, 32960270, 33961781, 35271311]; KPNA3 (IntAct/BioGRID) [PMID 26496610, 32960270, 35271311]; KPNA4 (IntAct/BioGRID) [PMID 26496610, 32960270, 35271311]; KPNA6 (IntAct/BioGRID) [PMID 32960270, 35271311]; KPNB1 (IntAct/DIP/BioGRID) [PMID 19668212, 32960270, 35271311]; KRT6B (IntAct) [PMID 32960270]; LARP1 (IntAct/BioGRID) [PMID 32960270, 35831314]; LARP4 (IntAct) [PMID 32960270]; LARP4B (IntAct) [PMID 32960270]; LARP7 (BioGRID) [PMID 26725010, 29845934]; LETMD1 (IntAct/BioGRID) [PMID 26496610]; LIN28A (IntAct/BioGRID) [PMID 24778252, 33961781, 34816099]; LIN28B (BioGRID) [PMID 24778252]; LINC01554 (BioGRID) [PMID 30809309]; LLGL2 (BioGRID) [PMID 35831314]; LMNA (IntAct) [PMID 32960270]; LRPPRC (IntAct/BioGRID) [PMID 32960270, 35831314]; LRRK2 (IntAct) [PMID 31046837].
NCBP1 interacts with LUC7L (IntAct/BioGRID) [PMID 28514442]; LUC7L2 (IntAct) [PMID 32960270]; LYAR (IntAct/BioGRID) [PMID 26496610]; MAFB (BioGRID) [PMID 31822558]; MAGOH (IntAct) [PMID 32960270]; MATR3 (IntAct) [PMID 32960270]; MAX (BIND) [PMID 12808131]; MED20 (IntAct/BioGRID) [PMID 25281560]; MED23 (IntAct/BioGRID) [PMID 25281560]; MEN1 (BioGRID) [PMID 35850772]; MEPCE (BioGRID) [PMID 29845934]; METTL14 (BioGRID) [PMID 36597993]; METTL3 (BioGRID) [PMID 30232453]; MKI67 (IntAct) [PMID 32960270]; MOV10 (IntAct/BioGRID) [PMID 30833792, 32960270]; MPG (BioGRID) [PMID 23537643]; MPP1 (IntAct/BioGRID) [PMID 26496610]; MTOR (IntAct/BioGRID) [PMID 18423201]; MTREX (IntAct/BioGRID) [PMID 26496610, 32960270]; MVP (BioGRID) [PMID 22863883]; MYC (BIND/BioGRID) [PMID 12808131, 35013218]; MYCN (BioGRID) [PMID 35013218]; MYO1C (IntAct) [PMID 32960270]; NAA10 (BioGRID) [PMID 26344197]; NAP1L4 (BioGRID) [PMID 22863883].
NCBP1 interacts with NAPA (IntAct) [PMID 28877994]; NAPG (IntAct) [PMID 28877994]; NCBP2 (BIND/IntAct/DIP/BioGRID/HPRD) [PMID 7478990, 10786834, 11545740, 12374755, 12434151, 12454499 and 18 more]; NCBP3 (IntAct/BioGRID) [PMID 22365833, 26382858, 31448526, 32960270]; NCL (IntAct/BioGRID) [PMID 22863883, 32960270, 35831314]; NELFA (IntAct/BioGRID) [PMID 26496610]; NELFB (IntAct/BioGRID) [PMID 26496610, 32960270]; NELFCD (IntAct/BioGRID) [PMID 26496610]; NELFE (IntAct/BioGRID) [PMID 26496610, 32960270]; NFIC (IntAct/BioGRID) [PMID 26496610]; NFKB1 (BioGRID) [PMID 35831314]; NKAPD1 (IntAct/BioGRID) [PMID 28514442]; NOP2 (IntAct) [PMID 32960270]; NPC1 (BioGRID) [PMID 33144569]; NR2C2 (BioGRID) [PMID 30463901]; NR3C1 (BioGRID) [PMID 31182584]; NSRP1 (BioGRID) [PMID 35831314]; NTRK1 (BioGRID) [PMID 25921289]; NUMA1 (BioGRID) [PMID 35831314]; NUP153 (IntAct) [PMID 32960270]; NUP42 (IntAct/BioGRID) [PMID 26496610]; NUP50 (IntAct) [PMID 32960270]; NUP88 (IntAct) [PMID 32960270]; NUPR1 (BioGRID) [PMID 32780723]; NXF1 (IntAct/HPRD) [PMID 12093754, 19262567].
NCBP1 interacts with OBSL1 (BioGRID) [PMID 24711643]; ODF2 (IntAct) [PMID 35709258]; OXR1 (BioGRID) [PMID 35831314]; PABPC1 (IntAct/DIP/BioGRID) [PMID 23665581, 29395067, 32960270, 35831314]; PABPC4 (IntAct/BioGRID) [PMID 32960270, 35831314]; PABPN1 (IntAct/DIP/BioGRID) [PMID 23665581, 32960270, 35831314]; PAIP1 (BioGRID) [PMID 33961781]; PAIP2B (BioGRID) [PMID 33961781]; PARN (IntAct) [PMID 20379136]; PARP1 (IntAct) [PMID 32960270]; PCBP1 (BioGRID) [PMID 27684187]; PDHA1 (IntAct/BioGRID) [PMID 29128334, 35831314]; PGAM5 (IntAct) [PMID 32960270]; PGD (BioGRID) [PMID 26344197]; PHAX (IntAct/BioGRID/HPRD) [PMID 10786834, 24981860, 26496610, 32960270, 35271311, 35831314]; PHB1 (BioGRID) [PMID 27025967]; PHGDH (IntAct) [PMID 28877994]; PLEC (IntAct) [PMID 32960270]; PLEKHA4 (BioGRID) [PMID 31091453]; PLEKHA7 (IntAct) [PMID 28877994]; PLOD1 (IntAct) [PMID 32960270]; PNN (IntAct) [PMID 32960270]; POLDIP3 (IntAct/BioGRID) [PMID 18423201, 25049393]; POLR2B (BioGRID) [PMID 35271311]; PPM1G (BioGRID) [PMID 22863883].
NCBP1 interacts with PPP1CB (BioGRID) [PMID 35831314]; PPP2R1B (IntAct/BioGRID) [PMID 26496610]; PPRC1 (IntAct/BioGRID) [PMID 26496610]; PRC1 (BioGRID) [PMID 31586073]; PRDX1 (IntAct) [PMID 32960270]; PRKDC (IntAct) [PMID 32960270]; PRKN (BioGRID) [PMID 35509820]; PRMT3 (BioGRID) [PMID 35831314]; PRMT5 (BioGRID) [PMID 26344197]; PRP4K (BioGRID) [PMID 35271311]; PRPF19 (IntAct) [PMID 32960270]; PRPF40A (IntAct) [PMID 32960270]; PRPF6 (IntAct) [PMID 32960270]; PRPF8 (IntAct) [PMID 32960270]; PSMA1 (BioGRID) [PMID 35831314]; PSMB6 (BioGRID) [PMID 35831314]; PSPC1 (BioGRID) [PMID 35271311]; PSTPIP1 (IntAct/BioGRID) [PMID 32296183]; PTBP1 (IntAct) [PMID 32960270]; PTEN (BioGRID) [PMID 31685992]; PTPN1 (BioGRID) [PMID 35831314]; PTPRA (IntAct/BioGRID) [PMID 27880917]; PUS1 (BioGRID) [PMID 22863883]; PYHIN1 (BioGRID) [PMID 28077445]; RACK1 (IntAct) [PMID 32960270].
NCBP1 interacts with RAD18 (BioGRID) [PMID 31076518]; RAF1 (BioGRID) [PMID 36244648]; RALY (IntAct) [PMID 32960270]; RAN (IntAct/BioGRID/HPRD) [PMID 10786834, 32960270, 35271311, 35831314]; RB1CC1 (BioGRID) [PMID 34226595]; RBFOX2 (IntAct) [PMID 32960270]; RBM14 (IntAct) [PMID 32960270]; RBM15 (IntAct) [PMID 32960270]; RBM25 (IntAct) [PMID 32960270]; RBM27 (BioGRID) [PMID 26344197]; RBM39 (IntAct/BioGRID) [PMID 28302793, 32960270, 35271311]; RBM4 (IntAct) [PMID 32960270]; RBM42 (BioGRID) [PMID 35271311]; RBM47 (BioGRID) [PMID 33961781]; RBM6 (BioGRID) [PMID 35271311]; RBM7 (IntAct/BioGRID) [PMID 26496610]; RBM8A (IntAct/BioGRID/HPRD) [PMID 12093754, 32960270, 35271311]; RBMX (IntAct) [PMID 32960270]; RC3H1 (BioGRID) [PMID 30209976]; RC3H2 (BioGRID) [PMID 30209976]; RCHY1 (BioGRID) [PMID 34091597]; RECQL4 (BioGRID) [PMID 29229926]; RHOBTB1 (BioGRID) [PMID 31871319]; RHOBTB2 (BioGRID) [PMID 31871319]; RNF123 (BioGRID) [PMID 29676528].
NCBP1 interacts with RNF2 (BioGRID) [PMID 24457600]; RNF20 (IntAct/BioGRID) [PMID 32296183]; RNF4 (BioGRID) [PMID 29180619]; RNF40 (IntAct/BioGRID/HPRD) [PMID 16189514, 32296183, 35271311]; RNMT (BioGRID) [PMID 35831314]; RNPS1 (IntAct/HPRD) [PMID 12093754, 32960270]; RO60 (BioGRID) [PMID 35831314]; RPA2 (BioGRID) [PMID 35831314]; RPAP3 (BioGRID) [PMID 35831314]; RPL11 (IntAct) [PMID 32960270]; RPL12 (IntAct) [PMID 32960270]; RPL13 (IntAct) [PMID 32960270]; RPL17 (IntAct) [PMID 32960270]; RPL22 (IntAct) [PMID 32960270]; RPL23A (IntAct) [PMID 32960270]; RPL7 (IntAct) [PMID 32960270]; RPLP0 (IntAct/BioGRID) [PMID 32960270, 35831314]; RPN1 (IntAct) [PMID 28877994]; RPRD1B (IntAct) [PMID 28877994]; RPRD2 (IntAct/BioGRID) [PMID 26496610]; RPS11 (IntAct) [PMID 32960270]; RPS13 (IntAct) [PMID 32960270]; RPS14 (IntAct) [PMID 32960270]; RPS15A (IntAct) [PMID 32960270]; RPS16 (IntAct) [PMID 32960270].
NCBP1 interacts with RPS18 (IntAct) [PMID 32960270]; RPS19 (IntAct) [PMID 32960270]; RPS20 (BioGRID) [PMID 35831314]; RPS27 (IntAct) [PMID 32960270]; RPS27A (IntAct) [PMID 32960270]; RPS3 (IntAct/BioGRID) [PMID 32960270, 35831314]; RPS3A (IntAct/BioGRID) [PMID 32960270, 35831314]; RPS4X (IntAct) [PMID 32960270]; RPS5 (IntAct) [PMID 32960270]; RPS6 (IntAct) [PMID 18423201]; RPS6KB1 (IntAct/BioGRID) [PMID 18423201]; RPS7 (IntAct) [PMID 32960270]; RPS9 (BioGRID) [PMID 35831314]; RPSA (IntAct) [PMID 28877994, 32960270]; RRBP1 (IntAct) [PMID 28877994]; RRP1B (IntAct) [PMID 20926688]; RSPRY1 (IntAct) [PMID 28877994]; RSRC1 (IntAct/BioGRID) [PMID 26496610]; RUVBL1 (BioGRID) [PMID 20371770]; RUVBL2 (BioGRID) [PMID 35831314]; RYBP (IntAct) [PMID 34316702]; SAFB (IntAct) [PMID 28877994, 32960270]; SAFB2 (IntAct) [PMID 32960270]; SART1 (IntAct) [PMID 32960270]; SDC4 (IntAct) [PMID 28877994].
NCBP1 interacts with SEC13 (IntAct) [PMID 28877994]; SEC23A (IntAct) [PMID 28877994]; SEC23B (IntAct) [PMID 28877994]; SEC23IP (BioGRID) [PMID 26344197, 35831314]; SEC24C (IntAct) [PMID 28877994]; SEH1L (IntAct) [PMID 28877994]; SEMA7A (IntAct) [PMID 28877994]; SENP3 (BioGRID) [PMID 26511642]; SEPHS1 (IntAct) [PMID 28877994]; SEPTIN2 (IntAct) [PMID 28877994]; SEPTIN7 (IntAct) [PMID 28877994]; SERBP1 (IntAct) [PMID 32960270]; SERPINB12 (IntAct) [PMID 32960270]; SERPINE2 (BioGRID) [PMID 22863883]; SERPINH1 (IntAct) [PMID 28877994]; SET (IntAct) [PMID 28877994]; SETD1A (IntAct) [PMID 28877994]; SF1 (IntAct) [PMID 26420826, 28877994]; SF3A1 (IntAct/BioGRID) [PMID 32960270, 35271311]; SF3A2 (IntAct/BioGRID) [PMID 17332742, 35271311]; SF3B1 (IntAct/BioGRID) [PMID 32960270, 35271311]; SF3B2 (IntAct) [PMID 32960270]; SF3B3 (IntAct) [PMID 32960270]; SFPQ (IntAct) [PMID 28877994]; SGF29 (IntAct) [PMID 28877994].
NCBP1 interacts with SGTA (IntAct) [PMID 28877994]; SH3GL1 (IntAct) [PMID 28877994]; SH3KBP1 (IntAct) [PMID 28877994]; SHKBP1 (IntAct) [PMID 28877994]; SIPA1L3 (IntAct) [PMID 28877994]; SIRT7 (BioGRID) [PMID 22586326]; SLBP (IntAct/BioGRID) [PMID 27773672, 28118078, 28877994]; SLC16A11 (IntAct) [PMID 28666119]; SLC3A2 (IntAct) [PMID 32960270]; SMAD4 (BioGRID) [PMID 17190602]; SMN1 (IntAct) [PMID 28877994, 32960270]; SMN2 (IntAct) [PMID 28877994, 32960270]; SMS (BioGRID) [PMID 35831314]; SMTN (IntAct) [PMID 28877994]; SMURF1 (BioGRID) [PMID 34662580]; SNCA (IntAct/BioGRID) [PMID 26496610]; SNIP1 (IntAct/BioGRID) [PMID 26186194, 28514442, 33961781]; SNRNP200 (IntAct) [PMID 32960270]; SNRNP40 (IntAct) [PMID 32960270]; SNRNP70 (IntAct/BioGRID) [PMID 28514442, 28877994, 29802200, 32960270, 33961781]; SNRPA (IntAct/BioGRID) [PMID 32960270, 35271311]; SNRPA1 (IntAct/BioGRID) [PMID 32960270, 33961781]; SNRPB (IntAct/BioGRID) [PMID 32960270, 35271311]; SNRPB2 (IntAct) [PMID 32960270]; SNRPC (IntAct/BioGRID) [PMID 32960270, 33961781, 35271311].
NCBP1 interacts with SNRPD2 (IntAct/BioGRID) [PMID 32960270, 35271311]; SNRPF (BioGRID) [PMID 35271311]; SNW1 (IntAct/BioGRID) [PMID 20467437, 28877994]; SNX2 (BioGRID) [PMID 26344197]; SNX9 (IntAct) [PMID 28877994]; SOD1 (IntAct) [PMID 26496610]; SON (IntAct) [PMID 32960270]; SORBS1 (IntAct) [PMID 28877994]; SORBS2 (IntAct) [PMID 28877994]; SPAG9 (BioGRID) [PMID 35831314]; SPINT1 (IntAct) [PMID 28877994]; SPTAN1 (IntAct) [PMID 28877994]; SPTBN1 (IntAct) [PMID 28877994]; SQSTM1 (IntAct) [PMID 28877994]; SRC (IntAct) [PMID 28877994]; SRPK1 (IntAct/BioGRID) [PMID 32707033]; SRPK2 (IntAct/BioGRID) [PMID 32707033]; SRPK3 (IntAct/BioGRID) [PMID 32707033]; SRRM1 (HPRD) [PMID 12093754]; SRRM2 (IntAct) [PMID 28877994]; SRRT (IntAct/BioGRID) [PMID 26496610, 28877994, 32960270]; SRSF1 (IntAct) [PMID 32960270]; SRSF2 (IntAct) [PMID 32960270]; SRSF5 (IntAct) [PMID 32960270]; SRSF6 (IntAct) [PMID 32960270].
NCBP1 interacts with SRSF7 (IntAct) [PMID 32960270]; SRSF9 (IntAct/BioGRID) [PMID 17643375, 32960270]; SSR1 (IntAct) [PMID 28877994]; SSRP1 (BioGRID) [PMID 35271311]; STAU1 (BIND/IntAct/BioGRID/HPRD) [PMID 15680326, 30948266]; STIP1 (BioGRID) [PMID 33239621]; STKLD1 (BioGRID) [PMID 26344197]; STOML2 (IntAct) [PMID 28877994]; STON2 (IntAct) [PMID 28877994]; SUB1 (IntAct) [PMID 32960270]; SUPT16H (IntAct) [PMID 32960270]; SUPT5H (BioGRID) [PMID 35271311]; SUZ12 (BioGRID) [PMID 24457600]; SYNCRIP (IntAct/BioGRID) [PMID 32960270, 35831314]; TADA2A (BioGRID) [PMID 20508642]; TAF1 (BIND) [PMID 12808131]; TAF15 (IntAct/BioGRID) [PMID 29884807, 32960270]; TAF6 (BioGRID) [PMID 35831314]; TARDBP (BioGRID) [PMID 20020773]; TERF2IP (BioGRID) [PMID 34079125]; THNSL1 (BioGRID) [PMID 35831314]; THOC1 (BioGRID) [PMID 17190602]; THOC2 (IntAct/BioGRID) [PMID 17190602, 23222130, 32960270]; THOC3 (BioGRID) [PMID 17190602, 23222130]; THOC5 (BioGRID) [PMID 17190602].
NCBP1 interacts with THOC6 (BioGRID) [PMID 17190602]; THRAP3 (IntAct) [PMID 32960270]; TLK2 (IntAct) [PMID 33323470]; TNIP2 (BioGRID) [PMID 27609421]; TOMM22 (IntAct) [PMID 32960270]; TOP1 (BioGRID) [PMID 35271311]; TOP2A (IntAct) [PMID 32960270]; TRIM24 (BioGRID) [PMID 35803934]; TRIM28 (BioGRID) [PMID 35831314]; TRIM67 (BioGRID) [PMID 36215168]; TRRAP (BioGRID) [PMID 26496610]; TSG101 (BioGRID) [PMID 35044719]; TSNAX (BioGRID) [PMID 35831314]; TTC1 (BioGRID) [PMID 22863883]; TUBA1B (IntAct) [PMID 32960270]; TUBB (IntAct) [PMID 32960270]; TXNIP (BioGRID) [PMID 29378950]; U2AF2 (IntAct/BioGRID) [PMID 26641092, 32960270, 35271311]; UBL4A (IntAct/BioGRID) [PMID 26496610]; UFL1 (BioGRID) [PMID 32807901]; UNK (BioGRID) [PMID 25737280]; UPF1 (BIND/IntAct/DIP/BioGRID) [PMID 16186820, 19417104, 23665581, 32960270]; UPF2 (HPRD) [PMID 12093754]; UPF3B (IntAct/BioGRID/HPRD) [PMID 12093754, 18423201, 35831314]; UQCRC1 (IntAct) [PMID 32960270].
NCBP1 interacts with VAT1 (BioGRID) [PMID 22863883]; VIRMA (BioGRID) [PMID 29507755]; WDR76 (BioGRID) [PMID 31353912]; XPO1 (IntAct/BioGRID/HPRD) [PMID 10786834, 19262567, 26673895, 35831314]; YBX1 (IntAct/BioGRID) [PMID 25497084, 32960270, 35831314]; YBX3 (IntAct) [PMID 32960270]; YWHAE (BioGRID) [PMID 19608861]; YWHAG (IntAct) [PMID 17353931]; ZC3H11A (IntAct) [PMID 32960270]; ZC3H14 (IntAct) [PMID 32960270]; ZC3H18 (IntAct/BioGRID) [PMID 29298432, 32960270, 33961781]; ZCCHC8 (IntAct) [PMID 32960270]; ZDHHC17 (IntAct/BioGRID) [PMID 24705354]; ZDHHC5 (IntAct) [PMID 31402609]; ZFR (IntAct) [PMID 32960270]; ZGPAT (IntAct) [PMID 19644445]; ZNF326 (IntAct) [PMID 32960270]; ZNF346 (BioGRID) [PMID 24778252, 33961781]; ZRANB1 (BioGRID) [PMID 35944360]; ZSCAN26 (IntAct/BioGRID) [PMID 26496610].
NCBP1 is in a complex with ACIN1 (CORUM) [PMID 12226669]; ALYREF (CORUM) [PMID 12226669]; AQR (CORUM) [PMID 12226669]; BCAS2 (CORUM) [PMID 12226669]; BUD13 (CORUM) [PMID 12226669]; BUD31 (CORUM) [PMID 12226669]; CACTIN (CORUM) [PMID 12226669]; CD2BP2 (CORUM) [PMID 12226669]; CDC40 (CORUM) [PMID 12226669]; CDC5L (CORUM) [PMID 12226669]; CDK12 (CORUM) [PMID 12226669]; CFAP20 (CORUM) [PMID 12226669]; CIRBP (CORUM) [PMID 12226669]; CPSF6 (CORUM) [PMID 12226669]; CRNKL1 (CORUM) [PMID 12226669]; CTIF (CORUM) [PMID 19648179]; CTNNBL1 (CORUM) [PMID 12226669]; CWC15 (CORUM) [PMID 12226669]; CWC22 (CORUM) [PMID 12226669]; DDX17 (CORUM) [PMID 12226669]; DDX23 (CORUM) [PMID 12226669]; DDX39B (CORUM) [PMID 12226669]; DDX3X (CORUM) [PMID 12226669]; DDX41 (CORUM) [PMID 12226669]; DDX46 (CORUM) [PMID 12226669].
NCBP1 is in a complex with DDX5 (CORUM) [PMID 12226669]; DHX15 (CORUM) [PMID 12226669]; DHX16 (CORUM) [PMID 12226669]; DHX38 (CORUM) [PMID 12226669]; DHX8 (CORUM) [PMID 12226669]; DHX9 (CORUM) [PMID 12226669]; DNAJC8 (CORUM) [PMID 12226669]; EFTUD2 (CORUM) [PMID 12226669]; EIF3B (CORUM) [PMID 19648179]; EIF4A3 (CORUM) [PMID 12226669, 19648179]; ESS2 (CORUM) [PMID 12226669]; HTATSF1 (CORUM) [PMID 12226669]; IGF2BP3 (CORUM) [PMID 12226669]; IK (CORUM) [PMID 12226669]; ISY1 (CORUM) [PMID 12226669]; LSM2 (CORUM) [PMID 12226669]; LSM3 (CORUM) [PMID 12226669]; LSM4 (CORUM) [PMID 12226669]; LSM6 (CORUM) [PMID 12226669]; LSM7 (CORUM) [PMID 12226669]; LUC7L3 (CORUM) [PMID 12226669]; MAGOH (CORUM) [PMID 12226669]; MFAP1 (CORUM) [PMID 12226669]; MOV10 (CORUM) [PMID 12226669]; MTREX (CORUM) [PMID 12226669].
NCBP1 is in a complex with NCBP2 (IntAct/CORUM) [PMID 10786834, 11158589, 11545740, 12226669, 14681455, 15547136 and 3 more]; NCBP3 (IntAct) [PMID 14681455, 24354960, 29703953]; NECAB3 (CORUM) [PMID 7478990]; NUDT21 (CORUM) [PMID 12226669]; PABPC1 (CORUM) [PMID 12226669]; PAXBP1 (CORUM) [PMID 12226669]; PHAX (CORUM) [PMID 10786834]; PLRG1 (CORUM) [PMID 12226669]; PPIE (CORUM) [PMID 12226669]; PPIH (CORUM) [PMID 12226669]; PPIL1 (CORUM) [PMID 12226669]; PPIL2 (CORUM) [PMID 12226669]; PPIL3 (CORUM) [PMID 12226669]; PPM1G (CORUM) [PMID 12226669]; PPWD1 (CORUM) [PMID 12226669]; PRP4K (CORUM) [PMID 12226669]; PRPF18 (CORUM) [PMID 12226669]; PRPF19 (CORUM) [PMID 12226669]; PRPF3 (CORUM) [PMID 12226669]; PRPF31 (CORUM) [PMID 12226669]; PRPF4 (CORUM) [PMID 12226669]; PRPF40A (CORUM) [PMID 12226669]; PRPF6 (CORUM) [PMID 12226669]; PRPF8 (CORUM) [PMID 12226669]; PUF60 (CORUM) [PMID 12226669].
NCBP1 is in a complex with RAN (CORUM) [PMID 10786834]; RBM15 (CORUM) [PMID 12226669]; RBM17 (CORUM) [PMID 12226669]; RBM22 (CORUM) [PMID 12226669]; RBM25 (CORUM) [PMID 12226669]; RBM39 (CORUM) [PMID 12226669]; RBM8A (CORUM) [PMID 12226669]; RNPS1 (CORUM) [PMID 12226669]; SART1 (CORUM) [PMID 12226669]; SF1 (CORUM) [PMID 12226669]; SF3A1 (CORUM) [PMID 12226669]; SF3A2 (CORUM) [PMID 12226669]; SF3A3 (CORUM) [PMID 12226669]; SF3B1 (CORUM) [PMID 12226669]; SF3B2 (CORUM) [PMID 12226669]; SF3B3 (CORUM) [PMID 12226669]; SF3B4 (CORUM) [PMID 12226669]; SF3B6 (CORUM) [PMID 12226669]; SLU7 (CORUM) [PMID 12226669]; SMNDC1 (CORUM) [PMID 12226669]; SMU1 (CORUM) [PMID 12226669]; SNRNP200 (CORUM) [PMID 12226669]; SNRNP27 (CORUM) [PMID 12226669]; SNRNP40 (CORUM) [PMID 12226669]; SNRNP70 (CORUM) [PMID 12226669].
NCBP1 is in a complex with SNRPA (CORUM) [PMID 12226669]; SNRPA1 (CORUM) [PMID 12226669]; SNRPB (CORUM) [PMID 12226669]; SNRPB2 (CORUM) [PMID 12226669]; SNRPC (CORUM) [PMID 12226669]; SNRPD1 (CORUM) [PMID 12226669]; SNRPD2 (CORUM) [PMID 12226669]; SNRPD3 (CORUM) [PMID 12226669]; SNRPE (CORUM) [PMID 12226669]; SNRPF (CORUM) [PMID 12226669]; SNRPG (CORUM) [PMID 12226669]; SNU13 (CORUM) [PMID 12226669]; SNW1 (CORUM) [PMID 12226669]; SPEN (CORUM) [PMID 12226669]; SRRM1 (CORUM) [PMID 12226669]; SRRM2 (CORUM) [PMID 12226669]; SRRT (CORUM) [PMID 12226669]; SRSF1 (CORUM) [PMID 12226669]; SRSF11 (CORUM) [PMID 12226669]; SRSF2 (CORUM) [PMID 12226669]; SRSF3 (CORUM) [PMID 12226669]; SRSF4 (CORUM) [PMID 12226669]; SRSF5 (CORUM) [PMID 12226669]; SRSF6 (CORUM) [PMID 12226669]; SRSF7 (CORUM) [PMID 12226669].
NCBP1 is in a complex with SRSF9 (CORUM) [PMID 12226669]; SYF2 (CORUM) [PMID 12226669]; TCERG1 (CORUM) [PMID 12226669]; TFIP11 (CORUM) [PMID 12226669]; THOC1 (CORUM) [PMID 12226669]; THOC2 (CORUM) [PMID 12226669]; THOC3 (CORUM) [PMID 12226669]; THOC5 (CORUM) [PMID 12226669]; THOC6 (CORUM) [PMID 12226669]; THOC7 (CORUM) [PMID 12226669]; TRA2B (CORUM) [PMID 12226669]; TRIR (CORUM) [PMID 12226669]; TXNL4A (CORUM) [PMID 12226669]; U2AF1 (CORUM) [PMID 12226669]; U2AF2 (CORUM) [PMID 12226669]; U2SURP (CORUM) [PMID 12226669]; UPF3B (CORUM) [PMID 19648179]; USP39 (CORUM) [PMID 12226669]; VIRMA (CORUM) [PMID 12226669]; WBP11 (CORUM) [PMID 12226669]; WTAP (CORUM) [PMID 12226669]; XAB2 (CORUM) [PMID 12226669]; XPO1 (CORUM) [PMID 10786834]; ZNF207 (CORUM) [PMID 12226669].